# oculocutaneous albinism type II

Organism: Danio rerio
Source: Alliance of Genome Resources disease annotations
Evidence codes: IEA electronic annotation

An oculocutaneous albinism that has material basis in an autosomal recessive mutation of the OCA2 gene on chromosome 15q12-q13.

Associated genes (2):
- oca2 (oculocutaneous albinism II): implicated via orthology, IEA based on OCA2 (Hsa)
- mc1r (melanocortin 1 receptor): implicated via orthology, IEA based on MC1R (Hsa)

Identifier: DOID:0070096
Synonyms: albinism 2; albinism II; Albinoidism; OCA2; OCA2-RELATED CONDITION; oculocutaneous albinism type 2
Parent terms: is a Nonsyndromic Oculocutaneous Albinism
